# ENDOG

Organism: Homo sapiens
Source: Enrichr library BioPlex 2017
Set type: proteins that physically interact with the named protein or belong to its complex
Resource: http://bioplex.hms.harvard.edu/

Genes (13):
EVL, NFYC, HSPA8, PRKACG, ZNRD2, BAG4, ITLN2, EPHA8, ITLN1, GRK6, PCGF2, DNAJA1, TPM1
